# proteinase-activated receptor activity

Organism: Rattus norvegicus
Source: Gene Ontology annotations
Aspect: molecular function
Evidence codes: IEA electronic annotation; ISO sequence orthology

A G protein-coupled receptor activity that is activated by cleavage by a serine protease, exposing a tethered ligand corresponding to the new N-terminus, which binds to the receptor and activates it.

Genes annotated directly (2):
- F2rl2 (coagulation factor II (thrombin) receptor-like 2): enables, ISO
- F2rl1 (F2R like trypsin receptor 1): enables, IEA; ISO

Further genes annotated to more specific terms (2):
F2r, F2rl3

Identifier: GO:0001648
Synonyms: protease-activated receptor activity; proteinase activated receptor activity
Parent terms: is a G protein-coupled peptide receptor activity
Child terms with annotated genes: thrombin-activated receptor activity (4)
